Organism: Homo sapiens
Source: Enrichr library DisGeNET
Set type: genes associated with a disease
Resource: https://www.disgenet.org

Genes (57):
APC, BAX, BCL2, BCL2L1, CCK, CCKBR, CCR7, CDKN1A, CDKN1B, CDX2, CSGALNACT1, CTNNB1, CXCR4, DCLK1, ERBB2, FBXW7, FOXM1, GAST, GDF15, GPX1, GPX2, GREM1, HLTF, HMGA1, HMGA2,
KCNQ1, LGR5, MLH1, MMP9, MSI1, MSI2, MT-CO2, MUC2, MYC, NR1H4, NR5A2, NRP2, PART1, PMS2, PRDX1, PRKCA, PRKCD, PTEN, PTGS2, RASSF1, RMC1, SLC12A9, SLC26A3, SMAD4, SPHK1,
TCF4, TCF7L2, TIGAR, TP53, USP28, WNT5A, XPA

Set: Intestinal Cancer
